Adult Ependymoma
Homo sapiens, DisGeNET, all sources

UMLS: C0278874
Class: Neoplastic Process

Score 0.1 to 0.3 (1):
RELA

Score below 0.1, mostly text-mined (143):
TP53 EGFR MME ZFTA CDKN2A MDM2 VEGFA YAP1 ATRX CDKN2B TNC IL6 KIT NOTCH1 PTEN SST MAMLD1 JAG1 APC ASAH1 CCND1 CALCR CALR CAPS CASP8
CD44 CD151 CDK6 CHI3L1 DAPK1 DCX DRD1 DRD2 EPHB2 EPO ERCC1 ETFA EZH2 FCGR1A FGFR1 FGFR3 FOXJ1 GFAP GH1 GNAO1 HOXA9 HTR1B IDH1 CXCL8 JAG2
KDR L1CAM LAMA2 STMN1 MAP2 MET MGMT MKI67 MUC1 MYCN NUCLEOLIN NF2 NFIC OTX2 PAX5 PDGFRA PDGFRB ABCB1 PIK3CA PIK3CB PIK3CD PIK3CG PLG RAC2 RBL2
RRM1 S100A1 S100A2 S100A4 S100A6 S100B SHH SLC6A8 SMARCB1 SMN1 SMN2 SNCA SOX4 SOX9 SOX10 SOX11 SPINK1 STAT3 STC1 ABCC8 SYP ZEB1 TDG TSPAN4 CLDN5
TTR TWIST1 PSCA PROM1 KRT75 NHERF1 AKR1A1 TUBB3 HOXB13 IPO7 MXD4 NES RASSF1 EPB41L3 CBY1 GLS2 CD274 SHC3 TET2 BEX1 MIB1 HES4 ARMC9 ESX1 TP53INP1
AZIN2 CFAP276 SIK1 GADL1 EZHIP MIR10A MIR10B MIR15A MIR181C MIR19A MIR221 MIR24-1 MIR29A MIR34C MIR135B MIR146B LINC00899 SIK1B
